# GDP-D-glucose phosphorylase activity

Organism: Xenopus laevis
Source: Gene Ontology annotations
Aspect: molecular function
Evidence codes: IEA electronic annotation; ISS sequence or structural similarity

Catalysis of the reaction: GDP-alpha-D-glucose + phosphate = alpha-D-glucose-1-phosphate + GDP.

Genes annotated directly (1):
- gdpgp1.S (GDP-D-glucose phosphorylase 1 S homeolog): enables, IEA; ISS

Identifier: GO:0080048
Synonyms: GDP:glucose-1-phosphate guanyltransferase activity; glucose-1-phosphate guanylyltransferase (GDP) activity
Parent terms: is a guanylyltransferase activity
